# Yaba-like disease virus 18L protein (gene: 18L)

Organism: Homo sapiens
Source: Enrichr library Virus-Host PPI P-HIPSTer 2020
Set type: human proteins that interact, or are predicted to interact, with a virus or viral protein
Resource: http://phipster.org/

Genes (45):
APP CUL3 ESR1 EP300 HSPA4 SRC CHRNA1 EGFR YWHAZ UBC SNX1 SQSTM1 CSNK2A1 NLRP6 VARS1 FN1 NLRP8 PYHIN1 GRB2 CTNNB1 BAG3 CHRNB3 SDHB STAT3 STAT1
YWHAE PYCARD EZR CDK2 NLRP4 CHRNA7 PLS3 SUMO1 GSK3B SUMO2 UBD NLRP3 BRCA1 CASP8 NBR1 MAPK1 HSPA8 CHRFAM7A MSN RAD23B
